microRNA set: B cell acute lymphoblastic leukemia
Species: Homo sapiens
Database: miEAA, MNDR precursor

microRNAs (1):
hsa-mir-450a-1
